# IMP biosynthetic process

Organism: Candida tropicalis MYA-3404
Source: Gene Ontology annotations
Aspect: biological process
Evidence codes: IEA electronic annotation

The chemical reactions and pathways resulting in the formation of IMP, inosine monophosphate.

Genes annotated directly (1):
- CTRG_01184 (AMP deaminase): acts upstream of or within, IEA

Further genes annotated to more specific terms (5):
ADE1, ADE2, ADE5,7, ADE6, ADE8

Identifier: GO:0006188
Synonyms: IMP anabolism; IMP biosynthesis; IMP formation; IMP synthesis
Parent terms: is a purine ribonucleotide biosynthetic process; is a purine ribonucleoside monophosphate biosynthetic process; is a IMP metabolic process
Child terms with annotated genes: 'de novo' IMP biosynthetic process (5)
